# frontotemporal dementia and/or amyotrophic lateral sclerosis 2

Organism: Caenorhabditis elegans
Source: Alliance of Genome Resources disease annotations
Evidence codes: IEA electronic annotation

An amyotrophic lateral sclerosis that has material basis in mutation in the CHCHD10 gene on chromosome 22. It is characterized by adult onset of either frontotemporal dementia and/or amyotrophic lateral sclerosis.

Associated genes (1):
- har-1 (Hemiasterlin resistant protein 1): implicated via orthology, IEA based on CHCHD10 (Hsa), CHCHD2 (Hsa), Chchd2 (Dme), MIX17 (Sce)

Identifier: DOID:0060214
Synonyms: FTDALS2
Parent terms: is a Frontotemporal Dementia and/or Amyotrophic Lateral Sclerosis
